Relations of Homo sapiens DCAF12L2 in curated interaction databases, through Pathway Commons

DCAF12L2 interacts with CBX6 (IntAct) [PMID 21282530]; CCT3 (IntAct/BioGRID) [PMID 28514442]; CETN2 (IntAct/BioGRID) [PMID 28514442, 33961781]; CETN3 (IntAct/BioGRID) [PMID 28514442, 33961781]; COPS6 (IntAct/BioGRID) [PMID 21145461]; CUL4A (IntAct/BioGRID) [PMID 21145461]; CUL4B (IntAct/BioGRID) [PMID 28514442]; DCAF12L1 (IntAct/BioGRID) [PMID 28514442, 33961781]; LONP1 (IntAct/BioGRID) [PMID 28514442, 33961781]; NR3C1 (BioGRID) [PMID 31182584]; PFDN2 (BioGRID) [PMID 33961781]; RCOR1 (IntAct/BioGRID) [PMID 28514442, 33961781]; RCOR2 (BioGRID) [PMID 33961781]; RCOR3 (IntAct/BioGRID) [PMID 28514442, 33961781].